Organism: Homo sapiens
Source: Harmonizome dataset COSMIC Cell Line Gene Mutation Profiles
Set type: cell line
Association: gene-cell line associations by mutation of gene in cell line
Measurement: gene mutation by data aggregation

Genes (315):
A1CF, A4GNT, ABCB1, ABHD15, ABHD6, ADAR, ADCK2, ADGRE1, ADGRF1, ADGRF3, ADH7, AGER, ALMS1, AMPD1, ANKDD1A, ANKRD36, ANO4, AP1M2, AP3B2, APOB, APOBR, ARHGAP44, ARID1A, ASTE1, ATPAF2,
ATR, ATXN7, AXL, AZU1, B4GALNT4, BCR, BLZF1, BMP2KL, BRIP1, C5, CACNA1G, CAPN8, CATSPERT, CBX2, CBX4, CCDC136, CCDC9, CCN1, CCNB3, CD109, CDC27, CDH19, CDK16, CECR2, CEP68,
CGRRF1, CHCHD3, CHST12, CIT, CLCA4, CLCN5, CLMN, CMAHP, CNST, CNTN3, COL6A3, COL6A6, COPG2, CSTF2T, CTDP1, CYP4F11, CYRIA, DDHD1, DGKI, DHX36, DHX37, DMD, DMGDH, DNAH10, DNAI3,
DNAJC5G, DNMT3B, DPP7, DSTYK, EBF3, EPHB1, EPHB3, ERICH6B, EWSR1, FAM133B, FAM135A, FAM13A, FAM193B, FAM234B, FAM76B, FBLN1, FECH, FER1L6, FEZF1, FLG, FLNC, FLYWCH1, FOXRED2, FTMT, FTSJ3,
GALNT1, GATC, GBA1LP, GBP5, GBP7, GFM2, GRAMD1A, GUCY2F, GZMK, H4C12, HCLS1, HECW2, HIVEP3, HK3, HMGB1, HMGN2, HNRNPM, HUNK, IFI30, IFT70A, IGFALS, IGFN1, IGSF21, IL20, IRGQ,
ITGA10, ITPK1, ITPR2, IWS1, KAT2B, KCTD21, KDELR3, KIF1B, KIFAP3, KLHL6, KMT2C, KRT222, KRTAP5-10, L3MBTL4, LGI1, LHX9, LILRA3, LILRB1, LILRB4, LMOD2, LOXHD1, LRRC3B, MAGEA11, MANEAL, MARCHF6,
MED15, MED16, MIER3, MIOS, MIPOL1, MME, MMP1, MMP9, MON2, MOV10, MRPS31, MTMR3, MTUS1, MUC12, MUC16, MUC2, MUC21, MUC6, MYBL1, MYH14, NAV2, NBPF10, NCOR1, NFS1, NIPAL2,
NOTCH1, NPHP1, NPHS1, NPIPB15, NSUN2, NTNG1, NUFIP2, OR1J2, OR1L8, OR2C1, OR2T33, OR51E2, OR5K4, OTOGL, OVCH2, OXGR1, PCDH18, PCDH7, PCYOX1L, PDZD8, PEG3, PGD, PHACTR2, PIGF, PIK3CA,
PKD1L1, PLAC9, PLEKHG3, PLEKHG4B, PLS1, PNISR, POGLUT1, PPM1H, PPP1R26, PPP6R2, PRB2, PRDM12, PRKDC, PRSS48, PRSS50, PTK2, PTPRJ, PYGM, RAB33B, RAB9A, RANBP2, RBL1, RESP18, RHOBTB1, RIOX2,
RIPOR2, RLN3, RNF213, RP1, RPUSD1, RTF1, RUNX1T1, RUNX2, SACK1C, SAFB2, SAMD15, SANBR, SAP18, SBF2, SCG2, SCN11A, SDCCAG8, SERPINB3, SERPIND1, SH3KBP1, SHANK2, SI, SKOR1, SLC14A2, SLC16A3,
SLC4A1AP, SLC6A9, SLC7A7, SLCO1B3, SLFNL1, SLITRK4, SLITRK5, SMARCD3, SNX17, SPAG17, SPANXN2, SRCIN1, SRSF4, SRSF5, STARD9, SUMO2, SV2C, SYTL2, TAF7L, TBC1D2B, TBR1, TECTA, TGFBI, THSD7B, THUMPD3,
TIGD6, TKT, TLN2, TNFRSF6B, TNRC18, TNRC6C, TRHDE, TRPC3, TSHR, TTN, TXNDC2, UGT1A3, UMODL1, URB2, USP22, VCAN, VPS13D, VSIG10, VWA3B, WDR43, WDR64, XPNPEP2, XRCC5, YARS1, YBX1,
YJU2, ZBTB8A, ZC3H7A, ZC3H7B, ZFHX4, ZFPM2, ZIM2, ZNF407, ZNF44, ZNF541, ZNF676, ZNF695, ZNF736, ZSCAN5DP, ZZEF1

Set: OAW-42
disease: cystoadenocarcinoma (Cell Line Ontology, CLO_0008229)
